Organism: Homo sapiens
Source: Harmonizome dataset HMDB Metabolites of Enzymes
Set type: metabolite
Association: protein-metabolite associations by manual literature curation
Measurement: association by literature curation

Genes (34):
- APOA4 (apolipoprotein A4)
- PLB1 (phospholipase B1)
- APOE (apolipoprotein E)
- PNPLA3 (patatin like domain 3, 1-acylglycerol-3-phosphate O-acyltransferase)
- PNPLA4 (patatin like domain 4, phospholipase and triacylglycerol lipase)
- PNLIP (pancreatic lipase)
- APOA1 (apolipoprotein A1)
- MOGAT3 (monoacylglycerol O-acyltransferase 3)
- MOGAT1 (monoacylglycerol O-acyltransferase 1)
- PNLIPRP1 (pancreatic lipase related protein 1)
- MOGAT2 (monoacylglycerol O-acyltransferase 2)
- LIPF (lipase F, gastric type)
- CETP (cholesteryl ester transfer protein)
- CEL (carboxyl ester lipase)
- CPT1A (carnitine palmitoyltransferase 1A)
- MGLL (monoglyceride lipase)
- MTTP (microsomal triglyceride transfer protein)
- LIPC (lipase C, hepatic type)
- PNLIPRP2 (pancreatic lipase related protein 2 (gene/pseudogene))
- SLC27A1 (solute carrier family 27 member 1)
- APOA5 (apolipoprotein A5)
- CPT1B (carnitine palmitoyltransferase 1B)
- LPL (lipoprotein lipase)
- DGAT1 (diacylglycerol O-acyltransferase 1)
- APOC3 (apolipoprotein C3)
- P4HB (prolyl 4-hydroxylase subunit beta)
- LIPE (lipase E, hormone sensitive type)
- DGAT2 (diacylglycerol O-acyltransferase 2)
- CPT2 (carnitine palmitoyltransferase 2)
- CD36 (CD36 molecule (CD36 blood group))
- CES1 (carboxylesterase 1)
- APOB (apolipoprotein B)
- LIPG (lipase G, endothelial type)
- LIPA (lipase A, lysosomal acid type)

Gene set: TG(24:1(15Z)/22:6(4Z,7Z,10Z,13Z,16Z,19Z)/22:2(13Z,16Z))
Link: http://www.hmdb.ca/metabolites/HMDB52371
